# cellular response to vitamin K

Organism: Xenopus tropicalis
Source: Gene Ontology annotations
Aspect: biological process
Evidence codes: IEA electronic annotation

Any process that results in a change in state or activity of a cell (in terms of movement, secretion, enzyme production, gene expression, etc.) as a result of a vitamin K stimulus.

Genes annotated directly (1):
- postn (periostin, osteoblast specific factor): acts upstream of or within, IEA

Identifier: GO:0071307
Parent terms: is a response to vitamin K; is a cellular response to vitamin; is a cellular response to ketone
